GO term: RNA processing
Species: Nakaseomyces glabratus CBS 138
Database: Gene Ontology annotations
Description: Any process involved in the conversion of one or more primary RNA transcripts into one or more mature RNA molecules.
Identifier: GO:0006396
Parent terms: is a primary metabolic process; part of gene expression; part of RNA biosynthetic process
Child terms with annotated genes: mitochondrial RNA processing (2); RNA 5'-end processing (9); rRNA processing (35); mRNA processing (37); tRNA processing (40); RNA splicing (30); snRNA processing (1); RNA 3'-end processing (12); sno(s)RNA processing (1)
Aspect: biological process
Evidence codes: IEA electronic annotation

Genes annotated directly: acts upstream of or within, IEA (31):
- CAGL0D02376g
- CAGL0D02816g
- CAGL0E02343g
- CAGL0E02585g
- CAGL0E03520g
- CAGL0F02475g
- CAGL0F02915g
- CAGL0F06479g
- CAGL0G03465g
- CAGL0H03685g
- CAGL0H07733g
- CAGL0H07975g
- CAGL0H10406g
- CAGL0I08041g
- CAGL0I09636g
- CAGL0I10989g
- CAGL0J00275g
- CAGL0J07458g
- CAGL0J10032g
- CAGL0K01287g
- CAGL0K06215g
- CAGL0K08360g
- CAGL0K08712g
- CAGL0K09086g
- CAGL0L01441g
- CAGL0M03619g
- CAGL0M04631g
- CAGL0M04829g
- CAGL0M05159g
- CAGL0M07513g
- CAGL0M08888g

Further genes annotated to more specific terms (107):
CAGL0M02145g, CAGL0H06985g, CAGL0B01881g, CAGL0D06182g, CAGL0K09614g, CAGL0M04081g, CAGL0E00363g, CAGL0M08976g, CAGL0G00748g, CAGL0H02937g, CAGL0H04235g, CAGL0J09592g, CAGL0D02150g, CAGL0M11836g, CAGL0L04510g, CAGL0J05654g, CAGL0M09911g, CAGL0E01903g, CAGL0H02079g, CAGL0K06061g, CAGL0K05071g, CAGL0E05676g, CAGL0I09152g, CAGL0K05049g, CAGL0H05863g,
IRE1, CAGL0M06039g, CAGL0M07546g, CAGL0I07975g, CAGL0F07557g, CAGL0M05885g, CAGL0L04026g, CAGL0H03817g, CAGL0M11594g, CAGL0A00847g, IPI1, SMD2, CAGL0B04037g, CAGL0L02277g, CAGL0H10252g, CAGL0L10516g, CAGL0G00484g, CAGL0G09130g, CAGL0H02431g, CAGL0D03740g, CAGL0J10890g, CAGL0H08415g, CAGL0I00528g, CAGL0L10934g, CAGL0D05874g,
CAGL0M06809g, CAGL0M11814g, CAGL0F06435g, CAGL0D01628g, CAGL0H09724g, CAGL0E01023g, CAGL0J01265g, CAGL0J07810g, CAGL0F07645g, CAGL0G09933g, CAGL0L11220g, CAGL0K09416g, CAGL0K01529g, CAGL0H04917g, CAGL0M13431g, CAGL0I07667g, CAGL0L09889g, CAGL0J09746g, CAGL0L05368g, CAGL0L08404g, CAGL0I09570g, TRL1, CAGL0G03025g, CAGL0H05093g, CAGL0F08701g,
CAGL0F01551g, CAGL0E06446g, CAGL0G05115g, CAGL0C03784g, CAGL0D02772g, CAGL0C01441g, CAGL0G02167g, RPR1, CAGL0E03179g, CCA1, CAGL0B00484g, CAGL0F08811g, CAGL0C01529g, CAGL0K05555g, CAGL0L07678g, CAGL0A02772g, SUV3, CAGL0C00737g, CAGL0H07865g, CAGL0K08074g, CAGL0M06369g, CAGL0M10912g, CAGL0E02717g, CAGL0B00220g, CAGL0D05016g,
CAGL0L04950g, CAGL0M09977g, CAGL0D04180g, CAGL0K01991g, CAGL0L11638g, CAGL0K02387g, CAGL0I02266g
